# plasmalogen synthase activity

Organism: Rattus norvegicus
Source: Gene Ontology annotations
Aspect: molecular function
Evidence codes: IEA electronic annotation; ISO sequence orthology; ISS sequence or structural similarity

Catalysis of the reaction: 1-O-(1Z-alkenyl)-sn-glycero-3-phosphocholine + an acyl-CoA = 1-O-(1Z-alkenyl)-2-acyl-sn-glycero-3-phosphocholine + CoA.

Genes annotated directly (3):
- Lpcat1 (lysophosphatidylcholine acyltransferase 1): enables, IEA; ISS; ISO
- Lpcat2 (lysophosphatidylcholine acyltransferase 2): enables, IEA; ISS; ISO
- Mboat2 (membrane bound glycerophospholipid O-acyltransferase 2): enables, IEA

Identifier: GO:0047159
Parent terms: is a acyltransferase activity, transferring groups other than amino-acyl groups
